Organism: Homo sapiens
Source: Enrichr library lncHUB lncRNA Co-Expression
Set type: genes whose expression correlates most with the named gene across public RNA-seq samples
Resource: https://amp.pharm.mssm.edu/lnchub/

Genes (100):
MYOCD, FERMT2, MYOG, PDZRN3, SYNM, SVIL, TNNC2, FLNA, MYL11, PLN, BAG2, MSRB3, CASQ2, MRGPRF, PPP1R12A, C3orf80, KANK2, HSPB7, C8orf88, JPH2, PALLD, LSM11, PCSK7, CHRDL2, NDE1,
RBPMS2, HMCN2, FLNC, ACTC1, ITGA8, CSRP1, ANGPTL1, DACT3, FBXL22, TGFB1I1, PPP1R12B, CHRND, TSHB, CACNA1C, SGCA, PTGES3L, TCF23, KCNMB1, TACR2, LMOD1, SYNPO2, KCNMA1, SMTN, TSPAN2, FNBP1,
P2RX1, PGM5, CALD1, RAB23, MYH11, LIMS2, MYLK, SERTM2, TPM1, NEXN, IRAG1, SORBS1, ACTA2, SLMAP, TAGLN, CDH15, RAB9B, MYL9, SPOP, DES, NIBAN1, MYOD1, CHRNG, FOXF1, PDLIM3,
CNN1, SPEG, DMPK, ACTG2, EMILIN1, TPM2, RASL12, ITGB1BP2, PDLIM7, IL17B, ASB2, FILIP1, CHRM2, CDC42EP3, CFL2, RAP1A, VCL, PPP1R14A, POPDC1, ILK, MAP3K20, HSPB6, POPDC2, MYMK, EHBP1L1

Set: MIR1-1HG-AS1
